Organism: Homo sapiens
Source: GeneSigDB
Tissue: Prostate
Study organism: Human
Platform: SAGE
Source paper: PMID 15529182, Table31

Genes (7):
- ATP5MG (ATP synthase membrane subunit g)
- LMNB1 (lamin B1)
- LRP3 (LDL receptor related protein 3)
- RARB (retinoic acid receptor beta)
- SERP1 (stress associated endoplasmic reticulum protein 1)
- SUPT4H1 (SPT4 homolog, DSIF elongation factor subunit)
- UBE2A (ubiquitin conjugating enzyme E2 A)

Signature: Prostate_ChoVega05_20genes
Table 3. Genes showing differential expression in prostate cancer vs normal cells According to Monte Carlo simulation  20 transcripts revealed differential expression at significant different levels (P<0.05); 15 of these were downregulated in prostate cancer cells  whereas five genes were upregulated in cancer cells. Six tags had no matched gene entries. The tags matching with more than one gene are marked with an asterisk. UID  Unigene identification number.
